TOP1
Saccharomyces cerevisiae, YeastEnrichr library PPI Hubs BioGRID 2018

Set type: interaction partners of the named gene

Genes (57):
ABF2, ACO1, ATG11, CBR1, CCR4, CLU1, CMR1, DHH1, DSN1, FOB1, GIS2, HHF1, HHF2, HHT1, HHT2, HTA1, HTA2, HTB2, ISW1, LRS4, MCM4, MEI5, MIC19, MPS2, NAB2,
NNK1, NOP53, NSR1, NYV1, POB3, PUF3, REB1, REC107, RLP24, RPA34, RPC82, RPD3, SIR2, SIZ1, SLD5, SML1, SMT3, SMY1, SPT16, SSA1, SSA2, SSB1, SSB2, TIF4631, TIR4,
TOF1, TOF2, TRI1, UBP14, WSS1, YDJ1, YTA7
